rod spherule
Bos taurus, Gene Ontology annotations

A specialized neuron projection which is the site of synaptic transmission produced by retinal rod cells. Rod spherules are small round enlargements of the axon (3-5 micrometers diameter) or even extensions of the cell body.

Identifier: GO:0044317
Synonyms: rod cell spherule; rod photoreceptor spherule
Parent terms: is a neuron projection
Aspect: cellular component
Evidence codes: IEA electronic annotation

Genes annotated directly (1):
- MPP4 (MAGUK p55 scaffold protein 4): located in, IEA
